# embryonic lethality between somite formation and embryo turning

Organism: Mus musculus (genes given as human orthologs)
Source: Harmonizome dataset MPO Gene-Phenotype Associations
Set type: phenotype
Association: gene-phenotype associations from phenotyping studies of knockout mice
Measurement: association by various assays depending on phenotype

death anytime between somite formation and the initiation of embryo turning (Mus: E8 to less than E9) (Mammalian Phenotype Ontology, MP_0006206)

Genes (88):
ACLY, ADNP, ALG5, ASH2L, BMP5, BRCA2, CCT3, CENPU, CHRD, COPS3, COPS6, CPAP, CRIPT, CTDNEP1, CYFIP1, DIDO1, DYNC1H1, EEF1E1, EIF2S2, EPB41L5, ERCC3, ETS2, EZH2, FBXL5, FGFR1,
FGL2, GATA4, GLUL, GNE, GPX4, HK2, HMGCR, HSD17B12, HTT, HYOU1, ILK, IPPK, KMT2B, LIAS, LIG3, LRPPRC, MAP1B, MED1, METAP2, MTAP, MYBL2, MYL1, NCKAP1, NODAL, NR4A3,
NR6A1, NUP133, PDCD10, PHB2, PIK3CB, PIKFYVE, POLD1, POLG, POLG2, PRICKLE1, PTK2, QKI, RAC1, RBPJ, RGS4, S100A8, SERPIND1, SF1, SLC34A2, SLC40A1, SMAD4, SNAI1, STIM1, SUZ12, TBXT,
TLN1, TNNT2, TPT1, TRAIP, TRIM33, TWNK, TXNRD1, UGDH, VEGFA, VPS41, XRCC1, ZBTB17, ZFR

Link: http://www.informatics.jax.org/searches/Phat.cgi?id=MP:0006206
